Organism: Escherichia coli K-12
Source: Gene Ontology annotations
Aspect: biological process
Evidence codes: IBA biological aspect of ancestor; IDA direct assay; IEP expression pattern; IMP mutant phenotype

Genes annotated directly (7):
- kdgK (2-dehydro-3-deoxygluconokinase): acts upstream of or within, IMP PMID:4359651; IMP PMID:4944816 | involved in, IBA
- kduD (2-keto-3-deoxy-D-gluconate dehydrogenase): acts upstream of or within, IEP PMID:23437267
- kduI (5-dehydro-4-deoxy-D-glucuronate isomerase): acts upstream of or within, IDA PMID:23437267; IEP PMID:23437267 | involved in, IBA
- uxaA (D-altronate dehydratase): acts upstream of or within, IMP PMID:6450743 | involved in, IBA
- uxaB (tagaturonate reductase): acts upstream of or within, IMP PMID:6296052 | involved in, IBA
- uxaC: acts upstream of or within, IMP PMID:6450743 | involved in, IBA
- ydjH (L-glycero-L-galacto-octuluronate kinase): involved in, IBA

GO term: D-galacturonate catabolic process
The chemical reactions and pathways resulting in the breakdown of D-galacturonate, the D-enantiomer of galacturonate, the anion of galacturonic acid.
Identifier: GO:0019698
Synonyms: D-galacturonate breakdown; D-galacturonate catabolism; D-galacturonate degradation
Parent terms: is a monosaccharide catabolic process; is a D-galacturonate metabolic process; is a galacturonate catabolic process
